Organism: Schizosaccharomyces pombe
Source: Gene Ontology annotations
Aspect: biological process
Evidence codes: IMP mutant phenotype

Genes annotated directly (1):
- nhe1 (plasma membrane/prospore membrane sodium ion/proton antiporter Nhe1/Sod2): involved in, IMP PMID:1314171

Further genes annotated to more specific terms (10):
SPOM_SPAC2F3.18C, SPOM_SPAC15A10.06, vma13, vma5, vph1, vma6, vma8, vma16, vma4, vma2

GO term: intracellular pH reduction
Any process that reduces the internal pH of a cell, corresponding to an increase in hydrogen ion concentration.
Identifier: GO:0051452
Synonyms: cell pH reduction; cellular acidification; reduction of cellular pH; reduction of pH in cell
Parent terms: is a regulation of intracellular pH
Child terms with annotated genes: vacuolar acidification (10)
